Disease: lethal congenital contracture syndrome 9
Species: Homo sapiens
Database: Alliance of Genome Resources disease annotations
Description: A lethal congenital contracture syndrome characterized by multiple flexion and extension contractures resulting from reduced or absent fetal movement that has material basis in homozygous mutation in the GPR126 gene on chromosome 6q24.
Identifier: DOID:0061265
Synonyms: ADGRG6-related condition; LCCS9
Parent terms: is a lethal congenital contracture syndrome
Evidence codes: IAGP association of genotype and phenotype

Associated genes (1):
- ADGRG6 (adhesion G protein-coupled receptor G6): implicated, IAGP
